NS1 Mediated Effects on Host Pathways
Homo sapiens, Harmonizome dataset Reactome Pathways 2024

Link: https://reactome.org/PathwayBrowser/#/R-HSA-168276
Set type: pathway
Association: protein-pathway associations from curated pathways
Measurement: association by literature curation

Genes (42):
AAAS, CPSF4, EIF2AK2, GNL3, ISG15, KPNA1, KPNA2, KPNA3, KPNA4, KPNA5, KPNA7, KPNB1, NDC1, NUP107, NUP133, NUP153, NUP155, NUP160, NUP188, NUP205, NUP210, NUP214, NUP35, NUP37, NUP42,
NUP43, NUP50, NUP54, NUP58, NUP62, NUP85, NUP88, NUP93, NUP98, PABPN1, POM121, POM121C, RAE1, RANBP2, SEC13, SEH1L, TPR
